PMC9703992-peerj-10-14124-s005.xlsx-gene Sets Cub To canonical-WNK1 WNK1
Homo sapiens, Enrichr library Rummagene kinases

Study: PMC9703992
Set type: gene sets mined from supplementary tables of open-access papers
Resource: https://rummagene.com/

Genes (61):
- AHCY (adenosylhomocysteinase)
- ALG1 (ALG1 chitobiosyldiphosphodolichol beta-mannosyltransferase)
- ALG1L2 (ALG1 chitobiosyldiphosphodolichol beta-mannosyltransferase like 2)
- BBS5 (Bardet-Biedl syndrome 5)
- BCL2A1 (BCL2 related protein A1)
- BRIP1 (BRCA1 interacting DNA helicase 1)
- CASP1 (caspase 1)
- CCL17 (C-C motif chemokine ligand 17)
- CCT6A (chaperonin containing TCP1 subunit 6A)
- CFL2 (cofilin 2)
- CLK2 (CDC like kinase 2)
- CLTB (clathrin light chain B)
- CSNK2A2 (casein kinase 2 alpha 2)
- DVL1 (dishevelled segment polarity protein 1)
- DVL1P1 (dishevelled segment polarity protein 1 pseudogene 1)
- EDA2R (ectodysplasin A2 receptor)
- EIF2B3 (eukaryotic translation initiation factor 2B subunit gamma)
- FOXO1 (forkhead box O1)
- GAB1 (GRB2 associated binding protein 1)
- GATA2 (GATA binding protein 2)
- GPX4 (glutathione peroxidase 4)
- GSTM3 (glutathione S-transferase mu 3)
- HTR2A (5-hydroxytryptamine receptor 2A)
- IFT52 (intraflagellar transport 52)
- ITGA2B (integrin subunit alpha 2b)
- JUNB (JunB proto-oncogene, AP-1 transcription factor subunit)
- LAMC1 (laminin subunit gamma 1)
- MALT1 (MALT1 paracaspase)
- MAP2K6 (mitogen-activated protein kinase kinase 6)
- MAP4K1 (mitogen-activated protein kinase kinase kinase kinase 1)
- MDM2 (MDM2 proto-oncogene)
- MTMR2 (myotubularin related protein 2)
- NFKB1 (nuclear factor kappa B subunit 1)
- NUMB (NUMB endocytic adaptor protein)
- OAS2 (2'-5'-oligoadenylate synthetase 2)
- P2RY1 (purinergic receptor P2Y1)
- PCM1 (pericentriolar material 1)
- PKN3 (protein kinase N3)
- POLA1 (DNA polymerase alpha 1, catalytic subunit)
- POU5F1 (POU class 5 homeobox 1)
- POU5F1B (POU class 5 homeobox 1B)
- PRDX3 (peroxiredoxin 3)
- PRKAR1B (protein kinase cAMP-dependent type I regulatory subunit beta)
- PTPN6 (protein tyrosine phosphatase non-receptor type 6)
- PYCR2 (pyrroline-5-carboxylate reductase 2)
- REC8 (REC8 meiotic cohesin complex component)
- RPS25 (ribosomal protein S25)
- RPS6KA1 (ribosomal protein S6 kinase A1)
- RXRB (retinoid X receptor beta)
- SAV1 (salvador family WW domain containing protein 1)
- SIN3A (SIN3 transcription regulator family member A)
- TGFB3 (transforming growth factor beta 3)
- TMEM138 (transmembrane protein 138)
- TNFRSF10A (TNF receptor superfamily member 10a)
- TNFRSF10B (TNF receptor superfamily member 10b)
- TNFRSF10C (TNF receptor superfamily member 10c)
- TNFRSF10D (TNF receptor superfamily member 10d)
- TRAF2 (TNF receptor associated factor 2)
- TUBB (tubulin beta class I)
- UBC (ubiquitin C)
- WDFY2 (WD repeat and FYVE domain containing 2)
